GO term: regulation of synaptic transmission, glycinergic
Species: Mus musculus
Database: Gene Ontology annotations
Description: Any process that modulates the frequency, rate or extent of glycinergic synaptic transmission. Glycinergic synaptic transmission is the process of communication from a neuron to another neuron across a synapse using the neurotransmitter glycine.
Identifier: GO:0060092
Parent terms: is a modulation of chemical synaptic transmission
Regulates: regulates synaptic transmission, glycinergic
Child terms with annotated genes: positive regulation of synaptic transmission, glycinergic (1)
Aspect: biological process
Evidence codes: IMP mutant phenotype

Genes annotated directly (1):
- Slc6a9 (solute carrier family 6 (neurotransmitter transporter, glycine), member 9): involved in, IMP PMID:14622582

Further genes annotated to more specific terms (1):
Slc7a10
